Hedgehog signaling pathway
Homo sapiens, Harmonizome dataset PANTHER Pathways

A series of molecular signals generated as a consequence of activation of the transmembrane protein Smoothened. (Gene Ontology, GO_0007224)

Link: http://www.pantherdb.org/pathway/pathDetail.do?clsAccession=P00025
Set type: pathway
Association: protein-pathway associations from curated pathways
Measurement: association by literature curation

Genes (18):
- BTRC (beta-transducin repeat containing E3 ubiquitin protein ligase)
- CREBBP (CREB binding lysine acetyltransferase)
- CSNK1A1 (casein kinase 1 alpha 1)
- CSNK1A1L (casein kinase 1 alpha 1 like)
- FBXW11 (F-box and WD repeat domain containing 11)
- GLI1 (GLI family zinc finger 1)
- GLI3 (GLI family zinc finger 3)
- GSK3B (glycogen synthase kinase 3 beta)
- PRKAR1A (protein kinase cAMP-dependent type I regulatory subunit alpha)
- PRKAR1B (protein kinase cAMP-dependent type I regulatory subunit beta)
- PRKAR2A (protein kinase cAMP-dependent type II regulatory subunit alpha)
- PRKAR2B (protein kinase cAMP-dependent type II regulatory subunit beta)
- PTCH1 (patched 1)
- SHH (sonic hedgehog signaling molecule)
- SMO (smoothened, frizzled class receptor)
- STK36 (serine/threonine kinase 36)
- SUFU (SUFU negative regulator of hedgehog signaling)
- UBR5 (ubiquitin protein ligase E3 component n-recognin 5)
